THYMOSIN BETA-4
Homo sapiens, DGIdb

Targets (4):
- NFKB1 (nuclear factor kappa B subunit 1): TdgClinicalTrial
- NFKB2 (nuclear factor kappa B subunit 2): TdgClinicalTrial
- ACTG1 (actin gamma 1): TdgClinicalTrial
- ACTA1 (actin alpha 1, skeletal muscle): TdgClinicalTrial
